Disease: SBDS-related severe neonatal spondylometaphyseal dysplasia
Species: Homo sapiens
Database: Orphanet rare diseases and associated genes
Description: A rare spondylodysplastic dysplasia characterized by severe, neonatal skeletal manifestations (including narrow thorax, rhizomelic shortening of the limbs with cupped anterior ends, mild to severe platyspondyly, lacy iliac crests, delayed ossification of the caudal ilia, ragged/cupped metaphyses of the long bones and hypoplastic pubic rami), severe respiratory failure (patients could require lifelong ventilation support), severe short stature and developmental delay. Additional clinical features may include atrial septal defect, seizures, pulmonary hypoplasia, gallbladder hypoplasia and hepatic fibrosis. Neutropenia and decreased serum amylase can be present.
Identifier: ORPHA:622934
Parent terms: is a Spondylodysplastic dysplasia

Associated genes (1):
- SBDS (SBDS ribosome maturation factor): disease-causing germline mutation(s), PMID:31633310
